Organism: Drosophila melanogaster
Source: Alliance of Genome Resources disease annotations
Evidence codes: IEA electronic annotation

Associated genes (1):
- spdi (split discs): implicated via orthology, IEA based on SPECC1L (Hsa), Specc1l (Mmu)

Disease: Teebi hypertelorism syndrome 1
A Teebi hypertelorism syndrome that has material basis in mutation in heterozygous mutation in the SPECC1L gene on chromosome 22q11.2 or heterozygous deletion at chromosome 22q11.2.
Identifier: DOID:0080698
Synonyms: autosomal dominant Opitz syndrome (ADOS); BBB syndrome; chromosome 22q11.2 deletion syndrome, Opitz phenotype; GBBB2; G SYNDROME; Hypospadias-Dysphagia Syndrome
Parent terms: is a autosomal dominant disease; is a Teebi hypertelorism syndrome
